Organism: Homo sapiens
Source: ChEA3 tissue library, skin
Content: genes co-expressed with the factor in samples of this tissue

Co-expressed genes (300):
TRIOBP, VASN, MRC2, EMILIN1, ADGRA2, COL6A2, LOXL1, EVA1B, COL6A1, NFATC4, MRGPRF, TWIST2, CD248, CNTNAP1, CITED2, MXRA8, EFEMP2, TBX3, KANK2, TGFB1I1, COL6A3, PDLIM7, FBLN2, PDGFRB, RCN3,
CAVIN3, THY1, PCOLCE, EXT1, ENG, SLC16A3, CACNA1C, NUMBL, MYL9, LRP1, CHPF2, ANPEP, OAF, ZCCHC24, RAB3IL1, SYDE1, AEBP1, ZYX, SLC39A13, FKBP10, MGAT1, TMEM119, CERCAM, SPEG, BCAR1,
ANXA6, TNFRSF1A, EHD2, ZHX3, CLEC11A, TSPAN4, PIP5K1C, IGFBP4, SERPINH1, AFAP1, ABL1, MTSS2, CREB3L1, GLIS2, CYB5R3, GJD3, RAB11FIP5, ADAM33, CLIP2, ADAMTS2, CD151, MMP2, SDF4, CSF1, ARHGEF25,
PLEKHO1, CTIF, COL16A1, COL1A2, CCDC85B, LMOD1, CAVIN1, MAN2B2, CCN1, ATP6V0CP3, LIMK1, ANXA11, AHRR, NHERF2, PEA15, PLXND1, SECTM1, ST6GALNAC6, LAMB2, DMPK, PODN, EMILIN2, EVC, KCTD10, SCARF2,
ERGIC1, CUEDC1, SSC5D, PARVA, PTK7, B3GNT9, OSBPL5, NID2, COL1A1, PRRX2, CCDC71L, RASA3, FLNC, MTCL1, RUSC2, RRBP1, GRK5, RGMB, C1R, S1PR3, COL5A1, RIN3, PCDHGB5, FAM20C, DKK3,
ZBTB47, ECE1, TPM2, MXRA7, TFE3, RTL8C, TNS2, POFUT2, AMOTL2, P3H3, CPZ, SYNJ2, STING1, CLIP3, BIN1, ISLR, AC234582.2, FBLN5, LZTS2, PLOD1, FBN1, SORBS3, PCDH18, PXDN, FLOT1,
SMAD7, GNAI2, CEMIP, SOD3, JDP2, TRAM2, P3H1, SCYL1, TRIM8, HOXA11, GPSM1, KIF7, LRP3, PPP1R18, ZNF865, TRNP1, DENND5A, DAPK3, SHISA4, PCDHGB7, IER5L, MEIS3, SSTR1, SGSH, CDC42EP5,
LY6E, BDKRB2, BRI3, PLIN3, PACS1, CDH11, PHLDB1, TLN1, ATP8B2, SLC12A4, MYO1C, ALDH3B1, TMEM240, COLEC12, AP2A1, SLC38A10, PALM2AKAP2, NUCB1, FBLN1, CALHM2, CPXM2, ALPK2, PAM, ZNF358, MAP3K12,
TBX2, PLPPR2, TMEM184B, MVP, KIRREL1, PLBD2, SCAMP4, CD99, DRAM1, IL1R1, GREM1, COL12A1, COL5A2, C1RL, NID1, RIPOR3, MAGED1, ZC3H7B, PKN1, TCIRG1, LMF2, SMPD1, MGRN1, COPZ2, HSPB6,
SNX9, PPP1R9B, SH3BP5L, RBPMS, SELENOM, MYADM, UBXN6, LOXL2, ADGRD1, NAV1, TNFSF12, FBXL7, SAPCD2P3, GPR17, PXDC1, COL8A2, ITGA5, DMWD, EPN1, FAM43A, NFIX, LOX, FSCN2, HSPG2, LTBP2,
CDC42EP2, NAGLU, ZNF469, AMPD2, ANGPTL2, SVEP1, CTDSP1, AC008522.1, DAP, C1QTNF1, FZD2, TAGLN, A4GALT, MGLL, LMNA, STC2, SLIT3, ADM, GNA11, GRINA, LRP10, SSBP4, PDZRN3, CD276, LASP1,
IDUA, VSTM4, GALNT10, CD81, MAPK7, CTDSP2, SPHK1, F10, BGN, PROB1, RFTN1, RUNX1, LAMA4, ELN, NCOR2, CDC42EP1, MARVELD1, HDLBP, TMEM214, EHD1, CCDC92, GNA12, MXD4, ZDHHC1, LMCD1

Transcription factor: HIC1 (HIC ZBTB transcriptional repressor 1)
